Set: aplasia/hypoplasia of the external ear
Species: Homo sapiens
Database: Harmonizome dataset HPO Gene-Disease Associations
Description: The presence of aplasia or developmental hypoplasia of all or part of the external ear. (Human Phenotype Ontology, HP_0008772)
Link: http://compbio.charite.de/hpoweb/showterm?id=HP:0008772
Set type: phenotype
Association: gene-phenotype associations by mapping disease genes to disease phenotypes
Measurement: association by data aggregation

Genes (43):
- B3GLCT (beta 3-glucosyltransferase)
- TBX15 (T-box transcription factor 15)
- FGF3 (fibroblast growth factor 3)
- POC1A (POC1 centriolar protein A)
- ORC4 (origin recognition complex subunit 4)
- FGFR2 (fibroblast growth factor receptor 2)
- CRPPA (CDP-L-ribitol pyrophosphorylase A)
- CHST3 (carbohydrate sulfotransferase 3)
- ATRX (ATRX chromatin remodeler)
- ORC1 (origin recognition complex subunit 1)
- DCHS1 (dachsous cadherin-related 1)
- TWIST1 (twist family bHLH transcription factor 1)
- RBM10 (RNA binding motif protein 10)
- TFAP2A (transcription factor AP-2 alpha)
- ABHD5 (abhydrolase domain containing 5, lysophosphatidic acid acyltransferase)
- SALL1 (spalt like transcription factor 1)
- PCNT (pericentrin)
- NIN (ninein)
- SKIC3 (SKI3 subunit of superkiller complex)
- B3GAT3 (beta-1,3-glucuronyltransferase 3)
- SEMA3E (semaphorin 3E)
- EYA1 (EYA transcriptional coactivator and phosphatase 1)
- KCTD1 (potassium channel tetramerization domain containing 1)
- AMER1 (APC membrane recruitment protein 1)
- PLEC (plectin)
- ORC6 (origin recognition complex subunit 6)
- GLI3 (GLI family zinc finger 3)
- TP63 (tumor protein p63)
- POMT1 (protein O-mannosyltransferase 1)
- MBD5 (methyl-CpG binding domain protein 5)
- EFTUD2 (elongation factor Tu GTP binding domain containing 2)
- CHUK (component of inhibitor of nuclear factor kappa B kinase complex)
- CDC6 (cell division cycle 6)
- GBA1 (glucosylceramidase beta 1)
- GATA1 (GATA binding protein 1)
- LMBRD1 (LMBR1 domain containing 1)
- SMAD4 (SMAD family member 4)
- RNU4ATAC (RNA, U4atac small nuclear)
- CHD7 (chromodomain helicase DNA binding protein 7)
- HOXA2 (homeobox A2)
- MED12 (mediator complex subunit 12)
- FAT4 (FAT atypical cadherin 4)
- CDT1 (chromatin licensing and DNA replication factor 1)
